# liver carcinoma

Organism: Drosophila melanogaster
Source: Alliance of Genome Resources disease annotations
Further genes annotated only to more specific terms: 339
Evidence codes: IEA electronic annotation

A liver cancer that has material basis in epithelial cells.

Associated genes (4):
- ATP7 (ATP7): implicated via orthology, IEA based on Atp7b (Rno)
- Ccm3 (Cerebral cavernous malformation 3): marker via orthology, IEA based on PDCD10 (Hsa)
- Hmbs (Hydroxymethylbilane synthase): marker via orthology, IEA based on Hmbs (Rno)
- Ras85D (Ras oncogene at 85D): marker via orthology, IEA based on NRAS (Hsa) | implicated via orthology, IEA based on Hras (Rno)

Identifier: DOID:686
Parent terms: is a carcinoma; is a liver cancer
Child terms with annotated genes: hepatocellular carcinoma (341)
